Disease: congenital nonspherocytic hemolytic anemia 6
Species: Saccharomyces cerevisiae S288C
Database: Alliance of Genome Resources disease annotations
Description: A congenital nonspherocytic hemolytic anemia a mild form of glutathione synthetase deficiency characterized by hemolytic anemia and deficiency in GSH that is limited to the red blood cells, with nucleated cells able to maintain normal or near normal expression levels that has material basis in homozygous or compound heterozygous mutation in GSS on chromosome 20q11.22.
Identifier: DOID:0112252
Synonyms: CNSHA6; glutathione synthetase deficiency of erythrocytes; glutathione synthetase deficiency without 5-oxoprolinuria; GSSDE; hemolytic anemia due to glutathione synthetase deficiency; hemolytic anemia due to glutathione synthetase deficiency of erythrocytes
Parent terms: is a autosomal recessive disease; is a glutathione synthetase deficiency; is a congenital nonspherocytic hemolytic anemia
Evidence codes: IEA electronic annotation

Associated genes (1):
- GSH2 (glutathione synthase): implicated via orthology, IEA based on GSS (Hsa)
